Organism: Homo sapiens
Source: Harmonizome dataset DISEASES Text-mining Gene-Disease Association Evidence Scores
Set type: disease
Association: gene-disease associations from automated text-mining of biomedical literature
Measurement: association by text-mining

Genes (96):
- ASB1 (ankyrin repeat and SOCS box containing 1)
- SUCLG2 (succinate-CoA ligase GDP-forming subunit beta)
- CRP (C-reactive protein)
- SLIRP (SRA stem-loop interacting RNA binding protein)
- PRKAB2 (protein kinase AMP-activated non-catalytic subunit beta 2)
- PGBD1 (piggyBac transposable element derived 1)
- TNFRSF1B (TNF receptor superfamily member 1B)
- IL5 (interleukin 5)
- AGR3 (anterior gradient 3, protein disulphide isomerase family member)
- CD4 (CD4 molecule)
- SUMF2 (sulfatase modifying factor 2)
- NR4A1 (nuclear receptor subfamily 4 group A member 1)
- PRIMA1 (proline rich membrane anchor 1)
- DCXR (dicarbonyl and L-xylulose reductase)
- DNAJC16 (DnaJ heat shock protein family (Hsp40) member C16)
- KRT75 (keratin 75)
- CLEC2A (C-type lectin domain family 2 member A)
- STK10 (serine/threonine kinase 10)
- PALS1 (protein associated with LIN7 1, MAGUK p55 family member)
- ERAS (ES cell expressed Ras)
- CSF3 (colony stimulating factor 3)
- WRNIP1 (WRN helicase interacting protein 1)
- DUSP3 (dual specificity phosphatase 3)
- SEPTIN1 (septin 1)
- IGLV5-48 (immunoglobulin lambda variable 5-48 (non-functional))
- DERL1 (derlin 1)
- FLT4 (fms related receptor tyrosine kinase 4)
- ALB (albumin)
- CAT (catalase)
- TNFSF11 (TNF superfamily member 11)
- DPEP1 (dipeptidase 1)
- LAX1 (lymphocyte transmembrane adaptor 1)
- PIK3C2A (phosphatidylinositol-4-phosphate 3-kinase catalytic subunit type 2 alpha)
- TRIM25 (tripartite motif containing 25)
- SEPTIN2 (septin 2)
- OR4F29 (olfactory receptor family 4 subfamily F member 29)
- DYNLRB1 (dynein light chain roadblock-type 1)
- KCNK2 (potassium two pore domain channel subfamily K member 2)
- CD99 (CD99 molecule (Xg blood group))
- JAK3 (Janus kinase 3)
- LARS1 (leucyl-tRNA synthetase 1)
- ADCY8 (adenylate cyclase 8)
- CCL26 (C-C motif chemokine ligand 26)
- IGLL5 (immunoglobulin lambda like polypeptide 5)
- STING1 (stimulator of interferon response cGAMP interactor 1)
- ATP6V0A2 (ATPase H+ transporting V0 subunit a2)
- MASP2 (MBL associated serine protease 2)
- RNASE3 (ribonuclease A family member 3)
- CCL24 (C-C motif chemokine ligand 24)
- HAX1 (HCLS1 associated protein X-1)
- LAG3 (lymphocyte activating 3)
- AZU1 (azurocidin 1)
- ECI1 (enoyl-CoA delta isomerase 1)
- MED12 (mediator complex subunit 12)
- CLEC3B (C-type lectin domain family 3 member B)
- INS (insulin)
- F2 (coagulation factor II, thrombin)
- F3 (coagulation factor III, tissue factor)
- NHS (NHS actin remodeling regulator)
- FLNA (filamin A)
- BTK (Bruton tyrosine kinase)
- PROS1 (protein S)
- DEFB4A (defensin beta 4A)
- PEPD (peptidase D)
- RDH11 (retinol dehydrogenase 11)
- BIN1 (bridging integrator 1)
- TNF (tumor necrosis factor)
- RECQL4 (RecQ like helicase 4)
- ELANE (elastase, neutrophil expressed)
- WIPF2 (WAS/WASL interacting protein family member 2)
- HSPA9 (heat shock protein family A (Hsp70) member 9)
- PNMT (phenylethanolamine N-methyltransferase)
- CHRFAM7A (CHRNA7 (exons 5-10) and FAM7A (exons A-E) fusion)
- CA3 (carbonic anhydrase 3)
- EPHX2 (epoxide hydrolase 2)
- F8 (coagulation factor VIII)
- MRAP (melanocortin 2 receptor accessory protein)
- ASRGL1 (asparaginase and isoaspartyl peptidase 1)
- SGCA (sarcoglycan alpha)
- CD7 (CD7 molecule)
- ARHGEF1 (Rho guanine nucleotide exchange factor 1)
- OR10K2 (olfactory receptor family 10 subfamily K member 2)
- LYZ (lysozyme)
- NDUFA5 (NADH:ubiquinone oxidoreductase subunit A5)
- IRF5 (interferon regulatory factor 5)
- FIP1L1 (factor interacting with PAPOLA and CPSF1)
- CCNE1 (cyclin E1)
- SLC17A5 (solute carrier family 17 member 5)
- PER3 (period circadian regulator 3)
- FUT2 (fucosyltransferase 2 (H blood group))
- STS (steroid sulfatase)
- RNASE2 (ribonuclease A family member 2)
- NDUFS7 (NADH:ubiquinone oxidoreductase core subunit S7)
- IRF3 (interferon regulatory factor 3)
- HAS1 (hyaluronan synthase 1)
- IL1RN (interleukin 1 receptor antagonist)

Set: cellulitis
